FOXC2 (Homo sapiens): relations recorded in curated interaction databases

FOXC2 interacts with AKAP8 (IntAct/BioGRID) [PMID 25609649]; C5orf24 (IntAct/BioGRID) [PMID 25609649]; CNOT7 (IntAct/BioGRID) [PMID 25416956]; CREB1 (IntAct/BioGRID) [PMID 25609649]; DACH1 (BioGRID) [PMID 25609649]; DDX39A (BioGRID) [PMID 32393512]; DLX5 (IntAct/BioGRID) [PMID 25609649]; EBF3 (IntAct/BioGRID) [PMID 25609649]; FOXC1 (IntAct/BioGRID) [PMID 25609649]; GOLGA2 (IntAct/BioGRID) [PMID 32296183]; HDAC2 (IntAct/BioGRID) [PMID 25609649]; HOXB13 (IntAct/BioGRID) [PMID 25609649]; HOXB9 (IntAct/BioGRID) [PMID 25609649]; HOXC13 (IntAct/BioGRID) [PMID 25609649]; HOXD13 (IntAct/BioGRID) [PMID 25609649]; KDM5B (BioGRID) [PMID 19336002]; KRTAP3-3 (IntAct/BioGRID) [PMID 32296183]; LYAR (IntAct/BioGRID) [PMID 30021884]; METTL27 (IntAct/BioGRID) [PMID 32296183]; MYC (IntAct) [PMID 21150319]; NFIA (IntAct/BioGRID) [PMID 25609649]; NR2F1 (IntAct/BioGRID) [PMID 25609649]; PIN1 (IntAct) [PMID 23878394]; PITX2 (IntAct/BioGRID) [PMID 25609649]; POU2F1 (IntAct/BioGRID) [PMID 25609649].
FOXC2 interacts with POU2F2 (IntAct/BioGRID) [PMID 25609649]; PPP2R1A (IntAct/BioGRID) [PMID 26496610]; PPP2R2A (IntAct/BioGRID) [PMID 23878394, 26496610]; PPP2R2D (IntAct/BioGRID) [PMID 28514442]; PRNP (BioGRID) [PMID 36543142]; RBPMS (IntAct/BioGRID) [PMID 25416956]; RIF1 (IntAct/BioGRID) [PMID 25609649]; SALL1 (IntAct/BioGRID) [PMID 25609649]; SATB1 (IntAct/BioGRID) [PMID 25609649]; SATB2 (IntAct/BioGRID) [PMID 25609649]; SMARCA5 (IntAct/BioGRID) [PMID 25609649]; TAX1BP1 (IntAct/BioGRID) [PMID 25416956]; TFCP2 (IntAct/BioGRID) [PMID 25609649]; TRIM27 (IntAct/BioGRID) [PMID 25416956]; UBP1 (IntAct/BioGRID) [PMID 25609649]; ZBTB34 (IntAct/BioGRID) [PMID 25609649]; ZNF536 (IntAct/BioGRID) [PMID 25609649].